# obesityinduced

Organism: Homo sapiens
Source: Harmonizome dataset GeneRIF Biological Term Annotations
Set type: biological term
Association: gene-biological term associations from literature-supported statements describing functions of genes
Measurement: association by literature curation

Genes (20):
ADIPOR2 ATF3 NLRP3 MAPK1 MAPK8 PTX3 IKBKB CXCR3 MAPK3 IL22 MAP3K8 LEP MITF GPNMB IL1B MTTP CLEC4E CASR CYP2E1 IDO1
